# Pulmonary vascular smooth muscle cells

Organism: Mus musculus
Source: PanglaoDB
Organ: Smooth muscle
Germ layer: Mesoderm

Other markers (2):
Angpt1, Pdgfrb
